Organism: Xenopus tropicalis
Source: Gene Ontology annotations
Aspect: molecular function
Evidence codes: IBA biological aspect of ancestor; IEA electronic annotation

Genes annotated directly (1):
- pgbd5 (piggyBac transposable element derived 5): enables, IEA; IBA

GO term: transposase activity
Catalysis of the transposition of transposable elements or transposons. Transposases are involved in recombination required for transposition and are site-specific for the transposon/transposable element.
Identifier: GO:0004803
Parent terms: is a catalytic activity, acting on DNA
